# NH6

Organism: Homo sapiens
Source: Harmonizome dataset CCLE Cell Line Gene CNV Profiles
Set type: cell line
Association: gene-cell line associations by copy number variation of gene across cell lines
Measurement: copy number variation by microarray

A immortal human cell line cell that has the characteristics: Human cell line derived from neroblastoma of adrenal gland. TKG0468(Deposited from Tohoku Univ.). (Cell Line Ontology, CLO_0050089)

High copy number (26):
CFH RPTOR CCNY PLCB1 TPST1 LINGO2 TM9SF2 AKAP13 CEP170 SEMA6D CYRIA ATF6 TMEM108 NBAS USP25 FBXW8 DDX1 ARHGAP11B RBFOX1 STK10 SNX29P2 RBM34 MYCN MYCNOS SNORA14B
TOMM20

Low copy number (554):
KIFAP3 FAM86HP ARFGEF3 GPX6 ALG1L2 GRAMD1C LILRB2 MIR4752 SYBU PLSCR1 VPS53 MEIS1 ELOVL6 CLNK LOC100130264 MIR3134 SLC24A3 AGBL1 MED8 ELOVL1 CDC20 MPL HYI CLMN ARTN
RIMKLA PPCS ZMYND12 PPIH YBX1 C1orf50 P3H1 CLDN19 LOC100129924 SVBP ERMAP PSG2 KDM4A KDM4A-AS1 DMAP1 CCDC24 SLC6A9 CFAP57 EBNA1BP2 TIE1 TMEM125 C1orf210 CFAP144 SZT2 B4GALT2
ATP6V0B CALB2 DPH2 ZNF691 GUCA2B TMCO2 RLF CAP1 MFSD2A CCDC30 ST3GAL3 KNCN MKNK1-AS1 TOE1 MUTYH HPDL LINC01144 AKR1A1 PRDX1 MMACHC CCDC163 TMEM53 MIR5584 MTF1 KIF2C
C1orf122 YRDC MANEAL UROD HECTD3 RPS8 SNORD46 SNORD38A SNORD38B SNORD55 BEST4 PLK3 DYNLT4 BTBD19 EIF2B3 IPO13 RPS15AP10 NASP CCDC17 TMEM69 GPBP1L1 KLHL27 NSUN4 FAAH UQCRH
TSPAN1 LRRC41 POMGNT1 LURAP1 GUCA2A EDN2 PPT1 ZMPSTE24 COL9A2 CTPS1 SLFNL1-AS1 SLFNL1 SNORA55 BMP8A CITED4 HEYL SCMH1 MYCL TRIT1 ZFP69B ZNF684 NDUFS5 EXO5 ATPAF1 EFCAB14-AS1
MOB3C TEX38 MKNK1 CYP4B1 CYP4Z2P CYP4A11 TAL1 PDZK1IP1 CYP4Z1 FOXD2-AS1 FOXE3 FOXD2 CMPK1 DMBX1 PABPC4 NT5C1A SNIP1 MIR5581 DNALI1 RSPO1 GNL2 EPHA10 MEAF6 CDCA8 AIRIM
UTP11 POU3F1 FHL3 INPP5B SF3A3 ARMH1 KLF17 SLC2A1-DT ZC3H12A PPIEL RAD54L NBPF4 CC2D1B PRPF38A ORC1 BTF3L4 KTI12 ZFYVE9 TUT4 GPX7 SHISAL2A COA7 ECHDC2 ZYG11A SKINT1L
MIR30E NFYC-AS1 PPIE MACF1 MIR30C1 KCNQ4 SMAP2 RHBDL2 RRAGC MYCBP GJA9-MYCBP CSF3R GJA9 MNMIP1 EVA1B STK40 OSCP1 MRPS15 SLC2A1 EFCAB14 CYP4A22 LINC00853 PTCH2 DLGAP3 ZMYM1
ZMYM6 GJA4 GJB3 GJB5 GJB4 MIR3659 LINC01343 SFPQ ZFP69 PTPRF LITATS1 TXNDC12 MIR761 RAB3B MAGOH CZIB CPT2 FOXJ3 C1orf216 ADPRS COL8A2 CLSPN NCDN DMRTB1 MAP7D1
SLC25A3P1 YIPF1 DIO1 IFT25 AGO1 THRAP3 MIR4781 CYB5R5 MRPL37 TMEM59 TCEANC2 LDLRAD1 RIMS3 LRRC42 ZMYM4 GOLGA6L1 MIR4255 HPCAL4 LOC653160 TMEM35B SMIM12 TEKT2 KNG1 MAST2 RNF11
MIDEAS ZNF362 MIR3605 PHC2 ZSCAN20 LOC100507564 PODN ZYG11B TFAP2E PSMB2 TRIM62 AK2 AZIN2 TMEM54 HPCA TRAPPC3 NDC1 NFYC BMP8B OXCT2 KIAA0319L LSM10 HMGB4 ZSWIM5 TESK2
DMRTA2 EPSTI1 TTC39A OSBPL9 S100PBP RNF19B FNDC5 LRP8 AGO3 AGO4 CDCP2 SLC5A9 CSMD2-AS1 NRDC NHSL3 YARS1 SSBP3 TSLIG1 RBBP4 ZBTB8B CYP4X1 FAM229A TSSK3 BSDC1 TINAGL1
LINC01226 FAAHP1 RNF220 ERI3 PEF1 EPS15 PIK3R3 CROCC SCP2 SYNC FABP3 GRIK3 ZBTB8A STIL FAM167B HDAC1 MARCKSL1 HCRTR1 SERINC2 MTMR9LP TMEM234 EIF3I DCDC2B IQCC CCDC28B
ZCCHC17 SNRNP40 NKAIN1 GTF2H2 MIR4254 COL16A1 TMEM39B LCK PTP4A2 AKIRIN1 ZBTB20 KHDRBS1 TXLNA SPOCD1 LOC647859 ELAVL4 ADGRB2 C1orf185 KPNA6 RHD SYK SPATA6 BEND5 SNORD103C SDC3
MECR TRABD2B PUM1 SNORD103A SNORD103B TMEM200B PPP1R2 SRSF4 PTPRU MATN1-AS1 SPEN-AS1 RNF103-CHMP3 RMND5A GRM8 SNORA16A SNORA44 SNORA61 SNORD99 SNHG12 RAB42 RNU11 TAF12 OPRD1 TRNAU1AP ATP13A2
NECAP2 SDHB UQCRHL PADI6 PADI4 CROCCP3 EPB41 MATN1 TAS1R2 ALDH4A1 MIR4695 YTHDF2 GMEB1 MYOM3 HIVEP3 FCGR3A XKR8 MIR378F PNRC2 RPA2 PPP1R8 SCARNA1 THEMIS2 EYA3 ATP5IF1
DNAJC8 STX12 SRARP SZRD1 IFNLR1 SLC1A7 NBL1 NIPAL3 SRRM1 GRHL3 MED18 KLHDC7A IFFO2 IL22RA1 EMC1 FAM43B PLA2G2D RNF186 MUL1 CAMK2N1 LINC01141 OTUD3 PLA2G2E UBXN10 PLA2G2F
PLA2G2C VWA5B1 LYPLA2 GALE HMGCL CNR2 FUCA1 MRTO4 LOC100506730 SESN2 CHST11 ZBTB17 UBR4 CPLANE2 ARHGEF19 DDI2 SLC25A34 EPHA2 HNRNPR FBLIM1 ZNF436 ZNF436-AS1 SRSF10 HSPA7 FCGR2C
PLEKHM2 PADI2 IFI6 LOC284632 ACTL8 MICOS10 RCC2 PADI3 RCAN3AS STPG1 MICOS10-NBL1 RCAN3 HTR6 PHACTR4 FGR HP1BP3 SH2D5 CDA KIF17 AGMAT PINK1 SLC66A1 AKR7A2 PLA2G2A RPL11
ID3 ELOA ELOA-AS1 PITHD1 MIR4420 AKR7A3 ASAP3 SPEN SRM EXOSC10 SMPDL3B PTAFR TMEM82 FBXO42 FCGR3B FAM76A HTR1D ARHGEF10L DNAJC16 ANGPTL7 MTOR-AS1 MTOR TEX46 CCNE1 CD164L2
RUNX3 DDOST GPR3 E2F2 LDC1P AKR7L SYF2 RCC1 SNHG3 RSRP1 MASP2 TARDBP CTRC CASP9 EFHD2 SYTL1 LOC644961 TMEM222 MFAP2 PADI1 RPL21P28 C1QA EPHA8 ZBTB40 MIR4684
MAP3K6 FCN3 TMEM51-AS1 UBIAD1 FBXO6 MAD2L2 FBXO2 FBXO44 WNT4 DISP3 PRAMEF16 AHDC1 LDLRAD2 WASF2 PLA2G5 CLIC4 LOC100506801 TCEA3 RAP1GAP CELA2B PRAMEF17 WDTC1 FHAD1 CIROZ MIR3115
KDM1A CYP2A7 C1QC NCMAP
